Organism: Mus musculus
Source: Gene Ontology annotations
Aspect: biological process
Evidence codes: IEA electronic annotation; IMP mutant phenotype; ISO sequence orthology

Genes annotated directly (7):
- Itpr1 (inositol 1,4,5-trisphosphate receptor 1): acts upstream of or within, IMP PMID:17590087
- Mtor (mechanistic target of rapamycin kinase): acts upstream of or within, IMP PMID:25139234
- Map1a (microtubule-associated protein 1 A): involved in, IMP PMID:25788676
- Hipk2 (homeodomain interacting protein kinase 2): acts upstream of or within, IMP PMID:17159989
- Vti1a (vesicle transport through interaction with t-SNAREs 1A): involved in, IEA; ISO
- Spr (sepiapterin reductase): acts upstream of or within, IMP PMID:16532389
- Vps35 (VPS35 retromer complex component): involved in, IMP (happens during locomotory exploration behavior) PMID:26203154

GO term: voluntary musculoskeletal movement
The movement of an organism or part of an organism using mechanoreceptors, the nervous system, striated muscle and/or the skeletal system that can be controlled at will.
Identifier: GO:0050882
Parent terms: is a musculoskeletal movement
